Compound: WAY-628999
Species: Homo sapiens
Database: Probes & Drugs

Targets (13):
- APEX1 (apurinic/apyrimidinic endodeoxyribonuclease 1): biochemical pActivity 4.6
- FFP: biochemical pActivity 4.25
- KDM4E (lysine demethylase 4E): biochemical pActivity 4.7
- KMT2A (lysine methyltransferase 2A): biochemical pActivity 4.4
- L3MBTL1 (L3MBTL histone methyl-lysine binding protein 1): biochemical pActivity 5.35
- LMNA (lamin A/C): biochemical pActivity 4.85
- MAPT (microtubule associated protein tau): biochemical pActivity 4.53
- MEN1 (menin 1): biochemical pActivity 4.4
- POLB (DNA polymerase beta): biochemical pActivity 4.45
- RECQL (RecQ like helicase): biochemical pActivity 4.85
- SMN1 (survival of motor neuron 1, telomeric): biochemical pActivity 4.8
- TDP1 (tyrosyl-DNA phosphodiesterase 1): biochemical pActivity 5.45
- TGR: biochemical pActivity 4.25
